Gene set: Diabetes Induced Cataract
Species: Homo sapiens
Database: Enrichr library Elsevier Pathway Collection
Set type: genes taking part in a curated pathway
Resource: http://www.transgene.ru/disease-pathways/

Genes (18):
AKR1B1, CRYAA, CRYAB, CRYGB, CRYGC, CRYGD, GJA3, GJA8, GJC2, GPX1, GSR, MIP, PRKCG, SLC2A1, SLC2A3, SLC9A1, SOD1, SORD
